phosphatidylinositol-3,4,5-trisphosphate 5-phosphatase activity
Nakaseomyces glabratus CBS 138, Gene Ontology annotations

1,2-diacyl-sn-glycero-3-phospho-(1D-myo-inositol-3,4,5-trisphosphate) + H2O = 1,2-diacyl-sn-glycero-3-phospho-(1D-myo-inositol-3,4-bisphosphate) + phosphate.

Identifier: GO:0034485
Parent terms: is a phosphatidylinositol trisphosphate phosphatase activity; is a phosphatidylinositol phosphate 5-phosphatase activity
Aspect: molecular function
Evidence codes: IEA electronic annotation

Genes annotated directly (1):
- INP53 (INP53): enables, IEA
